Structure: photoreceptor layer outer segment
Species: Mus musculus
Database: Alliance of Genome Resources curated wild-type expression
Identifier: EMAPA:35688
Parent terms: part of photoreceptor layer
Aspect: anatomical structure

Genes expressed here (33):
- Abcg1 (ATP binding cassette subfamily G member 1): (TS28, knock-in reporter) PMID:19633360
- Abcg4 (ATP binding cassette subfamily G member 4): (TS28, knock-in reporter) PMID:19633360
- Adcy1 (adenylate cyclase 1): (TS28, RNA in situ) PMID:17229090
- Ahi1 (Abelson helper integration site 1): (TS28, immunohistochemistry) PMID:20592197
- Arr3 (arrestin 3, retinal): (TS28, immunohistochemistry) PMID:31048900; (TS28, immunohistochemistry) PMID:28288836
- Atxn7 (ataxin 7): (TS28, immunohistochemistry) PMID:12039035
- Bsg (basigin): (TS28, immunohistochemistry) PMID:15037112
- Cerkl (ceramide kinase-like): (TS28, immunohistochemistry) PMID:23142158
- Cnga1 (cyclic nucleotide gated channel alpha 1): (TS28, immunohistochemistry) PMID:20592197
- Cst6 (cystatin E/M): (TS28, immunohistochemistry) PMID:12393798
- Gnat1 (G protein subunit alpha transducin 1): (TS28, immunohistochemistry) PMID:20592197
- Iqcb1 (IQ calmodulin-binding motif containing 1): (TS28, immunohistochemistry) PMID:15723066
- Megf9 (multiple EGF-like-domains 9): (TS28, immunohistochemistry) PMID:16981854
- Myh10 (myosin, heavy polypeptide 10, non-muscle): (TS28, immunohistochemistry) PMID:8089273
- Myh9 (myosin, heavy polypeptide 9, non-muscle): (TS28, immunohistochemistry) PMID:8089273
- Opn1mw (opsin 1 (cone pigments), medium-wave-sensitive (color blindness, deutan)): (TS28, immunohistochemistry) PMID:14742273; (TS28, immunohistochemistry) PMID:21850176; 1 more
- Opn1sw (opsin 1 (cone pigments), short-wave-sensitive (color blindness, tritan)): (TS28, immunohistochemistry) PMID:21850176; (TS28, immunohistochemistry) PMID:14742273; 1 more
- Otx2 (orthodenticle homeobox 2): (TS28, knock-in reporter) PMID:17980036
- Pcdhb16 (protocadherin beta 16): (TS28, immunohistochemistry) PMID:18279309
- Ppfia1 (protein tyrosine phosphatase, receptor type, f polypeptide (PTPRF), interacting protein (liprin), alpha 1): (TS28, immunohistochemistry) PMID:21618221
- Ppfia2 (protein tyrosine phosphatase, receptor type, f polypeptide (PTPRF), interacting protein (liprin), alpha 2): (TS28, immunohistochemistry) PMID:21618221
- Prcd (photoreceptor disc component): (TS28, immunohistochemistry) PMID:31628458
- Prom1 (prominin 1): (TS28, immunohistochemistry) PMID:10587575
- Rhbdd2 (rhomboid domain containing 2): (TS28, immunohistochemistry) PMID:23386608
- Rho (rhodopsin): (TS28, immunohistochemistry) PMID:16868010; (TS28, immunohistochemistry) PMID:31628458; 11 more
- Rom1 (rod outer segment membrane protein 1): (TS28, immunohistochemistry) PMID:20592197
- Rp1 (retinitis pigmentosa 1 (human)): (TS28, immunohistochemistry) PMID:20592197
- Rpgrip1 (retinitis pigmentosa GTPase regulator interacting protein 1): (TS28, immunohistochemistry) PMID:20592197
- Rxrg (retinoid X receptor gamma): (TS28, immunohistochemistry) PMID:15939381
- Scaper (S phase cyclin A-associated protein in the ER): (TS28, immunohistochemistry) PMID:28794130
- Slc16a1 (solute carrier family 16 (monocarboxylic acid transporters), member 1): (TS28, immunohistochemistry) PMID:15037112
- Spata7 (spermatogenesis associated 7): (TS28, immunohistochemistry) PMID:19268277
- Tub (TUB bipartite transcription factor): (TS28, RNA in situ) PMID:9700199
